GTF2B (general transcription factor IIB)
Homo sapiens, ChEA3 tissue library, muscle

Content: genes co-expressed with the factor in samples of this tissue

Co-expressed genes (300):
CLP1, TAF9, SNRPB2, PDCD10, TMA16, CHMP5, CASP6, SF3B6, MBIP, FRG1, SUMO1, IFT25, TMCO1, MED31, POC5, MAGOHB, ZUP1, DDX47, POLR2K, PDCL, NAT1, BUD31, SDF2, BRIX1, ACTL6A,
RBM7, SRP19, TXNDC9, TBPL1, ANKRD49, RBM34, PDZD11, ORC5, NUP54, TOMM5, NIFK, SRP54, HAUS1, MRPL17, DERL2, DNAJC8, RPP40, EXOSC9, PWP1, PPIL4, SUB1, MPHOSPH6, RPS27L, CEP15, ALG5,
ORMDL2, POLR2H, TXN, DCAF13, PSMA5, BLZF1, SEC61G, METTL18, KIAA1586, KATNA1, NUDT5, DPCD, CCDC59, CNIH1, EAPP, TASP1, SNRPE, RBIS, HPF1, DDX50, SSBP1, ABRACL, RBMX2, ERH, MCTS1,
LEO1, DCTN6, C14orf119, SNW1, RPF1, NOL7, PAK1IP1, CKLF, LRR1, PIN4, TXNDC17, OSTC, EEF1E1, RAB11A, RNF113A, RTRAF, RSL24D1, ACP1, RPL26L1, RPL35A, SNRPD2, NUDCD1, PSMG2, PSMD10, SS18L2,
ARL3, DAD1, RPL36AL, DGUOK, DPY30, HYLS1, DUSP11, TMEM14A, TBCA, MEA1, DNAJC25-GNG10, NGDN, COMMD2, YAE1, NRBF2, RPL24, CISD2, MAGOH, ANAPC10, SUMO2, ATG3, DYNLL1, TRMT112, C11orf58, POLR1F,
SFR1, PPIH, SELENOF, TTC9C, SARNP, RAE1, COIL, FAM32A, BZW1P2, TCEAL8, SDAD1, POLR3C, TEX30, RPL7, RFC1, COMMD8, PLRG1, C2orf76, MRPS21, OSCP1, EIF3M, COX7A2L, RPL31, MED19, UTP14A,
CDK7, COQ10B, TVP23B, ARPC3, POLR2G, CD58, ATG12, POLR1C, C8orf48, RPS15A, UBE2N, GSKIP, SNRPF, RAB9A, TCEAL9, C11orf98, OST4, PSMA1, CFDP1, CDC123, DYNLT2B, CETN2, COMMD6, BBS12, SCFD1,
TAF12, RAMAC, CENPS, RIOK2, PBDC1, H2AZ1, FUNDC1, ACTR6, NOP10, FRG1CP, POP5, ZNF670, IFT74, HSF2BP, TGDS, CCNC, TMEM179B, ARL13B, PFDN4, ATP6V0E1, THYN1, LAMTOR3, RPS27A, DYNLT1, CWC27,
TMEM60, ZBED11, ZCCHC17, IFT43, RPS18, TMEM208, BNIP1, IFT52, ZNF222, ZNF830, RPL41, DYRK4, MRPL13, CLDND1, IQCB1, C1GALT1C1, ATP6V1G1, LY96, AK6, RNF181, GGCT, ING3, FKBP7, RPL32P29, BBS7,
JKAMP, MRPL32, ENY2, TMEM126B, COX7A2, PIERCE2, FAM229B, PSENEN, WASHC3, EXOSC1, MRPL47, ATG4C, SEC11A, PSMA4, TMEM14C, PPIL3, FBXO8, RPL34, SEC61B, ALG8, TXNDC12, RPS3AP5, SREK1IP1, ILF2, ZNF214,
CRIPT, CFAP36, NIP7, CFAP96, TBP, RPS6, BTBD10, CTC-359D24.3, BTF3L4P2, SSR4, CFAP300, RPL35, RPS12, SNX6, ARFIP1, SLC25A14, ZNF350, XRN2, DUSP12, TMEM216, EEF1AKMT1, VPS25, NBDY, PFDN5, PSMA2,
NSL1, TMEM256, RPL32, ARL6IP1, SPA17, CCDC167, TRIT1, LSM5, MRPS14, RPL26, RPL11, SAP18, CSTA, CENPQ, RBX1, RPE, TMSB10, ARL4A, TAF1B, RP4-756H11.5, SLC25A17, SHLD3, PSMB3, RP11-48B14.1, RPS19
